familial febrile seizures 4
Xenopus tropicalis, Alliance of Genome Resources disease annotations

A familial febrile seizures that has material basis in heterozygous mutation the ADGRV1 gene on chromosome 5q14.3.

Identifier: DOID:0111305
Synonyms: familial febrile convulsions 4; FEB4
Parent terms: is a familial febrile seizures
Evidence codes: IEA electronic annotation

Associated genes (1):
- adgrv1 (adhesion G protein-coupled receptor V1): implicated via orthology, IEA based on ADGRV1 (Hsa)
